# negative regulation of cytosolic calcium ion concentration

Organism: Rattus norvegicus
Source: Gene Ontology annotations
Aspect: biological process
Evidence codes: IDA direct assay; IEA electronic annotation; IMP mutant phenotype; ISO sequence orthology; ISS sequence or structural similarity

Any process that decreases the concentration of calcium ions in the cytosol.

Genes annotated directly (23):
- Npy1r (neuropeptide Y receptor Y1): involved in, IMP PMID:17143304
- Mtnr1b (melatonin receptor 1B): involved in, IMP PMID:14675130
- Ryr3 (ryanodine receptor 3): involved in, IDA PMID:18799678
- Nol3 (nucleolar protein 3): involved in, IMP PMID:23382383
- Cartpt (CART prepropeptide): involved in, IDA PMID:11567037
- Oprm1 (opioid receptor, mu 1): involved in, ISS; ISO
- Ptgdr (prostaglandin D2 receptor): involved in, IMP PMID:19576888; IEA
- Kcna5 (potassium voltage-gated channel subfamily A member 5): involved in, IMP PMID:15151918
- Got1 (glutamic-oxaloacetic transaminase 1): involved in, IMP PMID:29215467
- Drd2 (dopamine receptor D2): involved in, IMP PMID:15681393
- Ptgdrl1 (prostaglandin D2 receptor-like 1): involved in, IMP PMID:19576888; IEA
- Kcnk3 (potassium two pore domain channel subfamily K member 3): involved in, IMP PMID:16436472
- Atp2b1 (ATPase plasma membrane Ca2+ transporting 1): involved in, ISS; ISO
- Lrp1 (LDL receptor related protein 1): involved in, IMP PMID:22674573
- Il6st (interleukin 6 cytokine family signal transducer): involved in, IMP PMID:17437036
- Hrc (histidine rich calcium binding protein): involved in, IMP PMID:22952658
- Gtf2i (general transcription factor II I): involved in, IMP PMID:17023658
- Smad3 (SMAD family member 3): involved in, IEA; ISO
- Ryr2 (ryanodine receptor 2): involved in, IDA PMID:18799678
- Slc8a1 (solute carrier family 8 member A1): involved in, ISO
- Smpd3 (sphingomyelin phosphodiesterase 3): involved in, IMP PMID:20096352
- Atp1a2 (ATPase Na+/K+ transporting subunit alpha 2): acts upstream of or within, ISO
- Nos1 (nitric oxide synthase 1): involved in, IMP PMID:23172925

Further genes annotated to more specific terms (4):
- Bcl2 (BCL2, apoptosis regulator)
- Calca (calcitonin-related polypeptide alpha)
- Epo (erythropoietin)
- Tmbim6 (transmembrane BAX inhibitor motif containing 6)

Identifier: GO:0051481
Synonyms: cytosolic calcium ion concentration reduction; reduction of calcium ion concentration in cytosol; reduction of cytosolic calcium ion concentration
Parent terms: is a regulation of biological quality
Child terms with annotated genes: negative regulation of calcium ion transport into cytosol (4)
